DisGeNET Gene-Disease Associations
Organism: Homo sapiens
Source: Harmonizome
Gene-disease associations sourced from curated repositories, GWAS catalogues, animal models and the scientific literature

LBR (Short Diaphyses)
CXCL8, GCA, IL6, MPO (Primary Systemic Vasculitis)
IL6 (Beta Haemolytic Streptococcal Infection)
CACNA1A (Transient Hemiparesis)
CHD7, GATA3, SEMA3E, TBX1 (Parathyroid Hypoplasia; Developmental hypoplasia of the parathyroid gland. (Human Phenotype Ontology, HP_0000860))
CRP, IL1B, NLRP3, WDHD1 (Gout Flare)
MBL2 (Mycobacterial Lymphadenitis)
ARSA, IFNG, MARCHF1, NHS (Drug Pseudoallergy)
GPR35, LBR, MST1, SOX18, TCF4 (Palmar Telangiectasia; The presence of telangiectases on the skin of palm of hand. (Human Phenotype Ontology, HP_0100869))
EGFR, VHL (Renal Hemangioblastoma)
CRP, TRIM21 (Annular Erythema)
MTM1 (Congenital Muscle Disorder)
TDO2 (Familial Hypertryptophanemia)
MYB (Breast Adenomyoepithelioma; A breast myoepithelial neoplasm that affects the breast and is characterized by biphasic proliferation of both epithelial and myoepithelial cells. (Human Disease Ontology, DOID_1642))
IRAK4, TIRAP (Invasive Pneumococcal Disease, Recurrent Isolated, 1)
ATM (Hodgkin'S Disease In Children)
SIL1 (Cerebellar Degenerations, Primary)
AR, EGF, FN1, SOX9, TNFSF11 (Calcifying Aponeurotic Fibroma)
FBP1 (Fructose-1,6-Diphosphatase Deficiency)
OAT (Distal Trisomy 10Q Syndrome)
LTC4S, SERPINE1 (Chronic Hyperplastic Eosinophilic Sinusitis)
CEBPA, ERCC6L2, GATA2, TGM6 (Inherited Acute Myeloid Leukemia)
AGA, FUCA1, GLB1, GUSB (Anterior Beaking Of Lumbar Vertebrae; Anterior tongue-like protrusions of the vertebral bodies of the lumbar spine. (Human Phenotype Ontology, HP_0008430))
RSPO2 (Humerofemoral Hypoplasia With Radiotibial Ray Deficiency)
CAMSAP2, ERBB4, NRG1, TYRO3 (Symptomatic Epilepsy)
TP53 (Mucinous Cystic Tumor Of Borderline Malignancy)
IL1A, IL1B, IL6, TNF (Dental Plaque Induced Gingivitis)
ASS1 (Argininosuccinic Acid Synthetase Deficiency, Complete)
HNF1B, SEC61A1, UMOD (Hyperuricemic Nephropathy)
CD274, COL17A1, DSG1, LAD1 (Linear Iga Bullous Dermatosis)
